# chromosome 16p12.1 deletion syndrome

Organism: Mus musculus
Source: Alliance of Genome Resources disease annotations
Evidence codes: IEA electronic annotation

A chromosomal deletion syndrome that has material basis in a 520 kb deletion on the short (p) arm of the chromosome at a location designated 16p12.1 and is characterized by developmental delay, craniofacial dysmorphology, and congenital heart defects.

Associated genes (3):
- Mosmo (modulator of smoothened): implicated via orthology, IEA based on CG14182 (Dme)
- Polr3e (polymerase (RNA) III (DNA directed) polypeptide E): implicated via orthology, IEA based on Polr3E (Dme)
- Uqcrc2 (ubiquinol cytochrome c reductase core protein 2): implicated via orthology, IEA based on UQCR-C2 (Dme)

Identifier: DOID:0060399
Synonyms: chromosome 16p12.1 deletion syndrome, 520kb
Parent terms: is a chromosomal deletion syndrome
